# Left arm predicted mass 23126 raw

Organism: Homo sapiens
Source: Enrichr library UK Biobank GWAS v1
Set type: genes mapped to variants associated with a trait
Resource: https://www.ukbiobank.ac.uk/tag/gwas/

Genes (762):
ULK4, GNGT1, CMIP, TMEM160, CARINH, PML, SBK2, STXBP6, CPNE4, GIPR, ANAPC10, C17orf67, PRRC2A, CABLES1, FBXW8, YWHAQ, IPO9, WASHC3, ZNF423, MYT1L, THBS2, PCDH18, PKD1, TPBG, PGP,
CCDC66, KCNH2, SPTBN2, CYSLTR1, SS18, CALCR, TACC3, FBXW11, NOL4L, HCRTR2, TLK1, PAPPA2, ILF3, STC2, ELF4, DLEU7, GMDS, OTOL1, ZNF800, ZNF143, RNF144B, MACF1, DDIT4L, PDE11A, CNBD2,
KIAA1614, PDIA4, SLC39A11, HMCES, NSUN3, PCDH9, SUPT3H, LINC02912, KRTAP4-16, TBX3, SLC38A9, CLXN, LRFN2, GNB1, TRPS1, TRIB1, SLC44A2, HBEGF, ARL15, ZC3H4, BHLHE22, CARMIL1, WNT5A, BLK, MACROD2,
PABPC4L, SAMD10, FANCL, QKI, PDE4B, ELAVL4, PLEKHA1, ATAD5, CIRSR, DPF3, ABCB7, HLA-DOB, ATRX, BDNF, LCORL, FAT4, CTCF, IL13RA1, ABHD15, RXRA, INSR, ITM2A, CASK, LUZP1, DGLUCY,
LRRC43, FILIP1, MLXIPL, SLA2, STAB1, MPPED2, JAZF1, FBN1, GIGYF2, WDR26, RPS6KA6, VPS41, SPIDR, KLRG1, CREB1, ARHGEF26, ZRANB1, SMPD3, SCAND1, TET2, BMP2, RASGEF1B, ACSS2, FBXO4, REST,
CUX2, LIN28B, ARID1B, KCND3, MAP4K5, DIS3L2, RAPGEF6, DLEU1, ADCY9, CHCHD7, GCKR, PORCN, PARD3B, RPN2, ASIP, PRKG2, DOCK9, WNT4, DDX27, PTPN14, LRRC53, TCF7L2, ST3GAL1, SNX13, PCDH17,
BAK1, EEF1B2, LINGO2, NPEPPS, MCL1, HLA-DQA1, GNAS, BCL2, PACRG, PIEZO1, ADAMTS17, PRTFDC1, ZCCHC4, LTBP1, UBN1, CCND1, PKHD1, COX6A1, CACUL1, RAB28, BPNT2, WNK1, MSRA, DDX6, CDK20,
TNRC6B, NPR3, CITED2, PRR13, CXXC5, POU3F4, GFPT2, RAD54L2, ANO1, FUBP3, IGF1R, C14orf39, NIPBL, FOXP1, ARHGAP26, SLC30A10, TP53INP2, DMP1, LMO3, SLC22A2, RHCG, RBM26, MAPKAPK5, ALS2CL, BNC2,
KCNJ16, DTL, TLCD3B, AUTS2, IGFBP4, PABPN1, CHURC1-FNTB, ARID3B, SLC25A37, NDRG3, GPC3, DOC2A, BMP6, GTPBP2, PTEN, ZFAT, TMEM263, PCGF6, FGF16, FHIT, CRTC1, ARRDC5, MAP2K7, PLAG1, RALGPS1,
DNMT3A, HPCAL1, ZFP64, RPP21, ASCC3, RAP2C, RAPGEF2, DACH2, CCDC91, LMOD1, E2F7, MAP7D1, PHKA1, VPS13C, CDK2AP1, NOC3L, WHR1, CLCN4, RNF212, BABAM2, PELI3, HLA-A, P2RY10, MC4R, HOXD12,
PARP12, TRIM27, LIN7B, BOK, CTIF, MAPRE3, IGF2BP2, BRWD3, COP1, PRSS16, ANAPC4, ARID5B, ANKRD6, ETAA1, PJA1, MTMR3, MAP2K5, CACNB3, MTCL3, SKI, PDIK1L, DDC, AKAP7, CACNA1S, KCNE4,
CREB5, SPG7, ZNF608, CAMK2N2, SFXN2, GJC3, PITPNM2, KCNA4, EMC3, KDM2A, DAB2, BCKDHB, IHH, ZNF654, PNKD, GNRH1, NEDD1, CAND1, ZNF322, NUPR1, CCN3, DCST2, MICA, CCND2, ACVR2B,
MLIP, CRIP1, ZSCAN9, CFAP61, CRTAC1, CIAO3, SRSF9, DGKH, ERI1, GPATCH2, MLXIP, KCTD18, OR12D2, ADAMTS10, PITX1, MED13L, HCAR2, RYBP, MSMP, EYA2, UBXN7, PPA2, NWD2, CBLN4, SH3BGRL,
DNAH14, CCNE1, PCDH7, GINS1, FOXF1, HUWE1, BPTF, MARK3, TSPAN9, PCBP1, CNGB3, C12orf42, RASGRF1, PRKG1, UPK3B, DYM, CSF2, CWH43, DIPK2B, SMAD6, PMF1-BGLAP, IRS1, SPIN1, GPC6, MSRB3,
MAGEE1, TRIM13, IGF1, PARD3, S100PBP, COQ10B, CYBRD1, PTBP2, PTPN11, ZNF469, DNA2, GNPDA2, SCMH1, LRP1B, KCNQ1, FGD5, SLF2, GFRA3, SLC2A2, SPRED1, PSMD7, TBX22, KNTC1, EPAS1, CDC16,
NPIPB8, COLGALT2, FOXO3, PEX2, KCTD15, FTO, VCAN, SLC22A4, ZNF184, CIMIP6, RCBTB1, ABHD17C, NUCKS1, VAMP5, KLF7, ASXL2, PTPN13, MST1R, AXIN2, ODF2L, KRTAP4-9, WDR70, PMFBP1, MGMT, HDHD5,
CBFA2T2, SCGN, ISCA1, PDZRN4, CSTF2T, ZIC3, DIDO1, NFIC, MYCN, SOX5, RAVER2, RALYL, SLC7A1, NUP160, UBE2E3, PPL, ZBTB22, XKR6, CHRDL1, CADM2, LYRM1, HLA-DQA2, DLG5, INVS, SEC16B,
COL14A1, PIK3R1, GRIA1, HSPA5, ZBED6, PPARD, DCUN1D4, DELEC1, SLC25A16, LILRB5, NECTIN2, MCPH1, DNM3, UNC79, ESR1, ZNF165, SLIT3, PCSK1, PTOV1, RTN4RL1, PRRT1, MPHOSPH6, SBF2, FBLN2, NTNG1,
LHX3, TASOR, SART1, TNKS, TP53, IGF2BP3, SSBP2, SETDB1, HEXIM1, TSEN15, NAV1, CENPW, COX7A2L, CHFR, KCNJ15, SURF6, NOX4, ZNF462, TCF4, RRAS2, FAM9B, WDR35, DNAJC1, RAD52, NEK6,
CFAP299, DMD, DOT1L, TFAP2B, PLPP3, AP3B1, NEGR1, MKX, CLASP2, TIAM2, RRN3, SPAG17, DUSP21, CDK6, RABGAP1L, TIMP3, RBM6, HSD17B12, ZNF169, ANKRD11, BIRC2, AK5, L3MBTL3, SLC16A2, PPP1CB,
STC1, MGA, OLFM4, BANK1, CDKN3, APC, YWHAB, PDXDC1, GPR139, IL11, MUC22, METTL15, LNX2, OPRM1, RRH, ACSL6, ZNF638, CACNB2, BAZ1A, GRP, CBX8, SFMBT1, PAH, CADPS, DOCK5,
ARHGAP21, GYPA, PA2G4, CPS1, SLC35E2A, SLBP, FIG4, GPRC5B, TMEM161B, ANKRD50, ZDHHC15, DCAF8L2, RPS6KA5, LAMA3, MEF2C, RPL6, PAM, COL6A1, HDAC9, POC5, METTL21A, SHROOM4, AKAP13, ASXL3, NIN,
NCOA1, CCND3, CIT, GRM4, GALR1, GDF5, PSD4, SIX1, SKP2, KIF21B, CDC25A, TNRC6A, GRID1, TTC34, EHBP1, NCOR2, POU5F1B, BCL11B, INS-IGF2, PBDC1, E2F1, FUBP1, ZNF507, CNOT4, PPP6R3,
STX1B, SLC35D2, MTOR, LINC02875, PLCL1, LMO1, ANKMY1, SCN4A, ZNF678, TENT5A, CEP120, CAPZB, ID4, NF1, EP400P1, MSX1, DLK1, CAST, SGO1, SPRY4, FBXW2, DAP3, SLC6A4, AKR1C2, CAMTA1,
MLLT10, ZNF503, IGF2BP1, SLCO1A2, PDE1A, VGLL4, CSHL1, EXOSC9, ATF5, ERBB4, CACNA1D, LAMC1, CHD2, XXYLT1, FAIM2, ZCCHC13, SMOC1, PPP3R1, EPB41L4B, PTGFR, GBE1, SPC25, SMCO3, ECE1, SRPX,
NUDT6, STEEP1, FEZF1, EGLN1, FRMD5, SREBF2, IGF2, GSDMC, SH2B3, CXorf66, ARHGAP24, DNAJB4, CDC42EP3, WNT7A, TGFB2, PACS1, SELENOP, KCNN2, PLEC, FIP1L1, PARK7, ZNF346, TOX4, KLHL29, MYL2,
NRXN3, CD164, TPST1, H2BC6, SNU13, KIAA1671, ARHGAP15, PDE3A, ZCCHC24, PAPPA, HS6ST3, CELF4, RELN, ZFHX3, ITCH, FGF18, SKAP1, GPR26, HINT1, ZSWIM6, GRB10, GPR19, FBXO27, PIP4K2B, NEXMIF,
FNDC3B, SMARCAD1, CAMKMT, SLC22A3, PRIM1, PATJ, BAIAP2, MROH8, KLHL25, FAM220A, H2BC11, N4BP3, CHIC1, FAF1, ZEB2, RPTOR, ILRUN, KCNB2, IST1, RAD51B, NIPSNAP2, HMGA2, USP11, SPAG6, CADPS2,
NOSTRIN, ACAN, UBE2V2, VIRMA, ITPK1, ELAVL2, OGFRL1, CTNNAL1, PTP4A2, COX7C, CASZ1, TMEM18, PHC2, NFATC4, SEMA3F, ETS2, GNA12, EDNRB, UNCX, SOCS2, NFIL3, NREP, ZBTB38, TSPAN6, AOPEP,
PRKD1, SORCS3, RARB, GHR, UBE3D, CYTH1, PNPLA1, CUL3, SLC38A2, ANGPTL7, SATB2, HMGA1, AGBL4, TRAF3, ANKRD31, MVK, HEY2, BCL6, POLG, PHC3, NFE2L3, PTCH1, MBNL1, NOTCH4, XRN2,
OXCT1, EFNA5, BICD2, DIRC3, TAT, ERO1A, YTHDF3, EFEMP1, FNIP1, ADGRG6, ETV6, TRIM73
